Amniotic Fluid Stem cell:Amniotic Fluid
Homo sapiens, Enrichr library CellMarker Augmented 2021

Set type: marker genes of a cell type
Resource: http://biocc.hrbmu.edu.cn/CellMarker/

Genes (100):
LPAR1, FBN1, ECM1, SSC5D, SERPINE1, TGFB1I1, COL6A3, CRIM1, EFEMP2, IGFBP6, TAGLN, MMP14, ADGRL4, NT5E, COPZ2, AXL, HRH1, HEG1, CCDC80, MMP1, SPARC, CFH, MMP3, S100A6, DKK3,
C1S, CSF1, PDGFRB, MYL9, LOXL2, SRPX2, PDCD1LG2, FAP, MMP19, EMP1, DCN, LGALS1, COL1A2, GBP3, FAM180A, PLAT, APCDD1L, TM4SF1, DAB2, PLAU, ANXA1, ITGBL1, CCL2, IGFBP4, COL6A2,
MYOF, TIMP2, PLAC9, TGFBI, VEGFC, MGLL, COL8A1, CD248, EPAS1, PXDC1, IL1R1, COL5A3, NNMT, ROBO4, TGFBR2, ARHGAP31, OSMR, MVP, LTBP2, ADAM12, POSTN, MMP2, MEDAG, THBS2, ENG,
EHD2, IGFBP7, IFI16, LUM, CTSB, THY1, THBS1, LRRC15, CAV1, HTRA1, ISLR, MT1E, C1QTNF5, C1R, CSRP1, CD59, INHBA, TIMP1, BGN, CYBRD1, CD44, PRRX1, IGFBP3, MRGPRF, TNC
